Organism: Homo sapiens
Source: CellMarker 2.0
Tissue: Undefined
Condition: Bladder Cancer

Marker genes (3):
- CD2 (CD2 molecule): experiment (PMID 34480339)
- CD3D (CD3 delta subunit of T-cell receptor complex): experiment (PMID 34480339)
- CD3E (CD3 epsilon subunit of T-cell receptor complex): experiment (PMID 34480339)

Cell type: T cell, Undefined, Bladder Cancer
Cell Ontology: CL:0000084
Papers: Single-cell RNA sequencing reveals the epithelial cell heterogeneity and invasive subpopulation in human bladder cancer. International journal of cancer 2021 (PMID 34480339)
